# Stem cell, Intestine, Colorectal Cancer

Organism: Homo sapiens
Source: CellMarker 2.0
Tissue: Intestine
Condition: Colorectal Cancer

Marker genes (11):
- CD24 (CD24 molecule): review (PMID 32849491)
- OLFM4 (olfactomedin 4): experiment (PMID 33711267)
- CD44 (CD44 molecule (IN blood group)): review (PMID 32849491)
- ASCL2 (achaete-scute family bHLH transcription factor 2): experiment (PMID 30792186)
- PROM1 (prominin 1): reported as CD133; review (PMID 32849491)
- EPCAM (epithelial cell adhesion molecule): review (PMID 32849491, 35081992)
- AXIN2 (axin 2): experiment (PMID 30792186)
- SP5 (Sp5 transcription factor): experiment (PMID 30792186)
- LGR5 (leucine rich repeat containing G protein-coupled receptor 5): review (PMID 35081992)
- KLF5 (KLF transcription factor 5): experiment (PMID 34707247)
- ALCAM (activated leukocyte cell adhesion molecule): reported as CD166; review (PMID 32849491)

Cell Ontology: CL:0000034
Papers: Human colon organoids reveal distinct physiologic and oncogenic Wnt responses. The Journal of experimental medicine 2019 (PMID 30792186) | Cancer Stem Cells-Origins and Biomarkers: Perspectives for Targeted Personalized Therapies. Frontiers in immunology 2020 (PMID 32849491) | Comparative Analysis of Patient-Matched PDOs Revealed a Reduction in OLFM4-Associated Clusters in Metastatic Lesions in Colorectal Cancer. Stem cell reports 2021 (PMID 33711267) | A stem cell marker KLF5 regulates CCAT1 via three-dimensional genome structure in colorectal cancer cells. British journal of cancer 2021 (PMID 34707247) | CellPhy: accurate and fast probabilistic inference of single-cell phylogenies from scDNA-seq data. Genome biology 2022 (PMID 35081992)
